GO term: phosphopantothenoylcysteine decarboxylase activity
Species: Pseudomonas aeruginosa PAO1
Database: Gene Ontology annotations
Description: Catalysis of the reaction: N-[(R)-4-phosphonatopantothenoyl]-L-cysteinate + H+ = CO2 + pantetheine 4'-phosphate.
Identifier: GO:0004633
Parent terms: is a carboxy-lyase activity
Aspect: molecular function
Evidence codes: IBA biological aspect of ancestor; IEA electronic annotation; ISS sequence or structural similarity

Genes annotated directly (1):
- coaC (bifunctional phosphopantothenoylcysteine decarboxylase/phosphopantothenate synthase): enables, IEA; IBA; ISS PMID:11278255
